# glycosphingolipid biosynthetic process

Organism: Homo sapiens
Source: Harmonizome dataset GO Biological Process Annotations
Set type: biological process
Association: gene-biological process associations from curated gene annotations
Measurement: association by literature curation

The chemical reactions and pathways resulting in the formation of glycosphingolipid, a compound with residues of sphingoid and at least one monosaccharide. (Gene Ontology, GO_0006688)

Genes (16):
- ST8SIA3 (ST8 alpha-N-acetyl-neuraminide alpha-2,8-sialyltransferase 3)
- ST8SIA4 (ST8 alpha-N-acetyl-neuraminide alpha-2,8-sialyltransferase 4)
- A3GALT2 (alpha 1,3-galactosyltransferase 2)
- ST8SIA1 (ST8 alpha-N-acetyl-neuraminide alpha-2,8-sialyltransferase 1)
- UGT8 (UDP glycosyltransferase 8)
- ST8SIA6 (ST8 alpha-N-acetyl-neuraminide alpha-2,8-sialyltransferase 6)
- ST3GAL5 (ST3 beta-galactoside alpha-2,3-sialyltransferase 5)
- A4GALT (alpha 1,4-galactosyltransferase (P1PK blood group))
- GAL3ST1 (galactose-3-O-sulfotransferase 1)
- ST8SIA5 (ST8 alpha-N-acetyl-neuraminide alpha-2,8-sialyltransferase 5)
- B4GALNT1 (beta-1,4-N-acetyl-galactosaminyltransferase 1)
- ST6GALNAC5 (ST6 N-acetylgalactosaminide alpha-2,6-sialyltransferase 5)
- ST6GALNAC6 (ST6 N-acetylgalactosaminide alpha-2,6-sialyltransferase 6)
- LARGE1 (LARGE xylosyl- and glucuronyltransferase 1)
- ST8SIA2 (ST8 alpha-N-acetyl-neuraminide alpha-2,8-sialyltransferase 2)
- UGCG (UDP-glucose ceramide glucosyltransferase)

Link: http://amigo.geneontology.org/amigo/term/GO:0006688
